Relations of Homo sapiens RUSF1 in curated interaction databases, through Pathway Commons

RUSF1 interacts with ACVR2A (IntAct/BioGRID) [PMID 28514442]; ACVR2B (IntAct/BioGRID) [PMID 28514442]; ADCK1 (BioGRID) [PMID 33961781]; ADIPOR1 (IntAct/BioGRID) [PMID 28514442, 33961781]; ADPGK (BioGRID) [PMID 33961781]; ALG11 (BioGRID) [PMID 33961781]; APLNR (BioGRID) [PMID 33961781]; AQP3 (BioGRID) [PMID 33961781]; AQP6 (IntAct/BioGRID) [PMID 32296183]; ARFIP2 (BioGRID) [PMID 33961781]; ARL6IP6 (IntAct/BioGRID) [PMID 32296183]; ATP2A1 (BioGRID) [PMID 34079125]; BDNF (IntAct) [PMID 32814053]; BIK (IntAct/BioGRID) [PMID 32296183]; BMPR1A (IntAct/BioGRID) [PMID 28514442]; BMPR2 (IntAct/BioGRID) [PMID 28514442]; C5orf46 (IntAct/BioGRID) [PMID 32296183]; C6orf47 (BioGRID) [PMID 33961781]; CA9 (BioGRID) [PMID 28692057]; CANT1 (IntAct/BioGRID) [PMID 28514442, 33961781]; CD320 (IntAct/BioGRID) [PMID 28514442]; CENPU (BioGRID) [PMID 33961781]; CHST12 (BioGRID) [PMID 33961781]; CISD2 (IntAct/BioGRID) [PMID 32296183]; CLDND1 (BioGRID) [PMID 33961781].
RUSF1 interacts with CMTM5 (IntAct/BioGRID) [PMID 32296183]; CREB3 (IntAct/BioGRID) [PMID 21516116]; CREB3L1 (IntAct/BioGRID) [PMID 32296183]; CREB3L3 (IntAct/BioGRID) [PMID 32296183]; DGAT2L6 (IntAct/BioGRID) [PMID 32296183]; DHRSX (IntAct/BioGRID) [PMID 32296183]; DHX38 (BioGRID) [PMID 33961781]; DIDO1 (BioGRID) [PMID 33961781]; DNAAF5 (BioGRID) [PMID 33961781]; EBP (IntAct/BioGRID) [PMID 32296183]; EDNRA (BioGRID) [PMID 33961781]; EHHADH (IntAct/BioGRID) [PMID 32296183]; ELOA (BioGRID) [PMID 33961781]; ELOVL2 (BioGRID) [PMID 33961781]; EPHB3 (IntAct/BioGRID) [PMID 28514442]; ERGIC3 (IntAct/BioGRID) [PMID 32296183]; ESF1 (BioGRID) [PMID 33961781]; F2RL1 (BioGRID) [PMID 33961781]; FAM209A (IntAct/BioGRID) [PMID 32296183]; FAM219A (BioGRID) [PMID 33961781]; FCER1G (BioGRID) [PMID 32296183]; FFAR1 (BioGRID) [PMID 33961781]; FFAR2 (IntAct/BioGRID) [PMID 32296183]; FGFR1 (IntAct/BioGRID) [PMID 28514442]; FITM2 (BioGRID) [PMID 33961781].
RUSF1 interacts with FKBP7 (IntAct/BioGRID) [PMID 32296183]; FPR1 (BioGRID) [PMID 33961781]; GINM1 (BioGRID) [PMID 33961781]; GJA8 (IntAct/BioGRID) [PMID 32296183]; GJD3 (BioGRID) [PMID 34079125]; GLMN (IntAct/BioGRID) [PMID 28514442, 33961781]; GLRA2 (BioGRID) [PMID 26186194]; GP9 (BioGRID) [PMID 33961781]; GPR182 (BioGRID) [PMID 33961781]; GPR35 (BioGRID) [PMID 33961781]; GPR42 (IntAct/BioGRID) [PMID 32296183]; GPR45 (BioGRID) [PMID 33961781]; GPR50 (BioGRID) [PMID 33961781]; GPR55 (BioGRID) [PMID 33961781]; GSDME (IntAct/BioGRID) [PMID 28514442]; HLA-B (BioGRID) [PMID 33961781]; HSD17B11 (BioGRID) [PMID 34079125]; HSD17B13 (IntAct/BioGRID) [PMID 32296183]; HSD3B7 (IntAct/BioGRID) [PMID 32296183, 34079125]; HTRA2 (IntAct) [PMID 32814053]; HTT (IntAct) [PMID 32814053]; ICAM2 (BioGRID) [PMID 33961781]; IFNGR1 (IntAct/BioGRID) [PMID 28514442, 32296183]; IL10RA (IntAct/BioGRID) [PMID 32296183]; ITGAM (IntAct/BioGRID) [PMID 32296183].
RUSF1 interacts with KLK1 (BioGRID) [PMID 33961781]; KLRB1 (BioGRID) [PMID 33961781]; LAPTM4A (IntAct/BioGRID) [PMID 28514442, 33961781]; LHFPL5 (IntAct/BioGRID) [PMID 32296183]; LIN28A (IntAct) [PMID 34816099]; LMNA (BioGRID) [PMID 24623722]; LRP10 (IntAct/BioGRID) [PMID 28514442]; LYPD1 (BioGRID) [PMID 33961781]; LYPD3 (BioGRID) [PMID 26186194]; MAD1L1 (BioGRID) [PMID 33961781]; MAP1LC3B2 (IntAct/BioGRID) [PMID 28514442]; MFSD4A (BioGRID) [PMID 33961781]; MMGT1 (IntAct/BioGRID) [PMID 32296183]; MS4A4A (IntAct/BioGRID) [PMID 32296183]; MTARC1 (IntAct/BioGRID) [PMID 27173435]; MTX1 (BioGRID) [PMID 33961781]; MZT2B (BioGRID) [PMID 33961781]; NAAA (BioGRID) [PMID 33961781]; NDFIP1 (IntAct/BioGRID) [PMID 28514442]; NELFA (BioGRID) [PMID 33961781]; NPY2R (IntAct/BioGRID) [PMID 28514442, 33961781]; NRSN2 (BioGRID) [PMID 33961781]; NSRP1 (BioGRID) [PMID 33961781]; ODF4 (IntAct/BioGRID) [PMID 32296183]; OPALIN (BioGRID) [PMID 33961781].
RUSF1 interacts with OTUD4 (BioGRID) [PMID 33961781]; OTULINL (BioGRID) [PMID 31056421]; P2RY8 (BioGRID) [PMID 33961781]; PDCD1LG2 (IntAct/BioGRID) [PMID 32296183]; PGRMC2 (IntAct/BioGRID) [PMID 32296183]; PLEKHA4 (BioGRID) [PMID 31091453]; PLIN3 (IntAct/BioGRID) [PMID 28514442, 33961781]; PLPPR2 (BioGRID) [PMID 33961781]; PRNP (BioGRID) [PMID 36543142]; PRPH (IntAct) [PMID 32814053]; PRRC2A (BioGRID) [PMID 33961781]; PSCA (BioGRID) [PMID 32296183]; PTPRS (IntAct/BioGRID) [PMID 28514442]; PVR (IntAct/BioGRID) [PMID 32296183]; RAB21 (IntAct/BioGRID) [PMID 28514442]; RAB9A (IntAct/BioGRID) [PMID 28514442]; RAB9B (BioGRID) [PMID 33961781]; RAMP3 (BioGRID) [PMID 33961781]; RAVER1 (BioGRID) [PMID 33961781]; RBMXL1 (BioGRID) [PMID 33961781]; RELT (IntAct/BioGRID) [PMID 28514442, 33961781]; RETREG3 (IntAct/BioGRID) [PMID 32296183]; RNF149 (IntAct/BioGRID) [PMID 28514442]; RNF4 (BioGRID) [PMID 29180619]; RNF5 (IntAct/BioGRID) [PMID 32296183].
RUSF1 interacts with RPN1 (BioGRID) [PMID 34079125]; RPN2 (BioGRID) [PMID 34079125]; RTN4R (BioGRID) [PMID 33961781]; SCN3B (IntAct/BioGRID) [PMID 32296183]; SDCBP (IntAct/BioGRID) [PMID 28514442, 33961781]; SEC62 (BioGRID) [PMID 34079125]; SELENOS (BioGRID) [PMID 33961781]; SFXN3 (IntAct/BioGRID) [PMID 32296183]; SLC10A1 (IntAct/BioGRID) [PMID 32296183]; SLC10A6 (IntAct/BioGRID) [PMID 32296183]; SLC22A9 (BioGRID) [PMID 33961781]; SLC25A51 (BioGRID) [PMID 33961781]; SLC30A8 (IntAct/BioGRID) [PMID 32296183]; SLC35C2 (IntAct/BioGRID) [PMID 32296183]; SLC35E3 (IntAct/BioGRID) [PMID 32296183]; SPAG4 (IntAct/BioGRID) [PMID 32296183]; SPATS2 (BioGRID) [PMID 33961781]; SPCS3 (BioGRID) [PMID 33961781]; SQLE (BioGRID) [PMID 33961781]; SSMEM1 (IntAct/BioGRID) [PMID 32296183]; STX10 (IntAct/BioGRID) [PMID 28514442, 33961781]; SYNGR1 (BioGRID) [PMID 33961781]; SYNGR3 (BioGRID) [PMID 33961781]; TCTN2 (IntAct/BioGRID) [PMID 26638075]; TERF1 (BioGRID) [PMID 33961781].
RUSF1 interacts with TEX29 (IntAct/BioGRID) [PMID 32296183]; TGOLN2 (BioGRID) [PMID 26186194, 35696571]; TMEM120A (BioGRID) [PMID 33961781]; TMEM120B (BioGRID) [PMID 33961781]; TMEM214 (IntAct/BioGRID) [PMID 28514442, 33961781]; TMEM237 (IntAct/BioGRID) [PMID 32296183]; TMEM248 (IntAct/BioGRID) [PMID 32296183]; TMEM35A (IntAct/BioGRID) [PMID 32296183]; TMEM9 (BioGRID) [PMID 33961781]; TMEM9B (BioGRID) [PMID 33961781]; TMT1B (BioGRID) [PMID 33961781]; TMX2 (IntAct/BioGRID) [PMID 32296183]; TNFSF14 (BioGRID) [PMID 33961781]; TNFSF9 (IntAct/BioGRID) [PMID 28514442, 33961781]; TNPO3 (BioGRID) [PMID 33961781]; TRIM67 (BioGRID) [PMID 36215168]; TUBA8 (BioGRID) [PMID 32296183]; TUBGCP2 (BioGRID) [PMID 33961781]; TUBGCP4 (BioGRID) [PMID 33961781]; U2AF2 (BioGRID) [PMID 33961781]; UBB (IntAct/BioGRID) [PMID 28514442]; UBE2I (BioGRID) [PMID 32296183]; UFSP2 (BioGRID) [PMID 33961781]; UGCG (IntAct/BioGRID) [PMID 28514442]; VIPR1 (BioGRID) [PMID 33961781].
RUSF1 interacts with VPS8 (BioGRID) [PMID 33961781]; WBP11 (BioGRID) [PMID 33961781]; WFS1 (IntAct) [PMID 32814053]; XPO1 (BioGRID) [PMID 33961781]; XPO6 (BioGRID) [PMID 33961781]; ZC3H13 (BioGRID) [PMID 33961781]; ZCCHC12 (IntAct/BioGRID) [PMID 32296183]; ZDHHC15 (IntAct/BioGRID) [PMID 32296183]; ZRANB1 (BioGRID) [PMID 35944360].